lysosome (GO:0005764)
Danio rerio, FishEnrichr library GO Cellular Component 2018

Set type: genes annotated to a Gene Ontology cellular component

Genes (103):
aga, arl8a, arl8ba, arl8bb, cln3, ctns, cts12, ctsba, ctsbb, ctsc, ctsf, ctsh, ctsk, ctsl, ctsla, ctslb, ctsll, ctso, ctss1, ctss2, ctsz, cyb561, cyb561a3a, cyb561a3b, cybrd1,
depdc5, dram1, dram2b, fgf8a, fuca1.1, fuca2, galca, galcb, glmp, gusb, hm13, lamtor4, LOC100333521, manba, mcoln1a, mcoln1b, mcoln3a, mios, neu1, ppt1, ppt2a.1, ppt2a.2, ppt2a.3, ppt2a.4, ppt2b,
psen2, rab7a, rab7b, rilp, rnf152, rnf19b, rraga, rragca, rragcb, rragd, seh1l, si:ch1073-513e17, si:ch211-251f6, si:ch73-95l15, si:dkey-13a21, si:dkey-183k8, si:dkey-228a15, si:dkey-228d14, si:dkey-239j18, si:dkey-267n13, si:dkey-269i1, si:dkey-26g8, slc17a5, slc38a9, slc66a1,
smpd1, snx14, sppl2b, sppl3, tecpr1a, tecpr1b, tinagl1, tmem106bb, tmem150aa, tmem150ab, tmem150b, tmem150c, tmem175, tmem192, tmem44, tpcn2, trim23, vps39, wdr24, zgc:100918, zgc:103438, zgc:110239, zgc:123103, zgc:136254, zgc:154058,
zgc:173443, zgc:174153, zgc:174855
